Relations of Homo sapiens GRM3 in MSigDB transcription factor motif sets, through Pathway Commons

GRM3 has its expression controlled by ATF2; ATF4; CREB1; E4F1; ELF2; FOXD3; FOXI1; FOXJ1; FOXJ2; FOXL1; FOXM1; FOXO4; GATA1; GTF3A; IRF7; LEF1; MAF; MECOM; MIF; NR3C1; ONECUT1; PAX4; PPARA; RFX1; SP1.
GRM3 has its expression controlled by VDR; ZNF384.